Organism: Schizosaccharomyces pombe
Source: PomBase single-locus phenotype annotations

Genes whose perturbation gives this phenotype (3):
- mad2 (mitotic spindle checkpoint protein Mad2): mad2delta (deletion, microscopy) PMID:28497540
- mph1 (dual-specificity protein kinase Mph1): mph1delta (deletion, microscopy) PMID:28497540
- rec8 (meiotic cohesin complex kleisin subunit Rec8): rec8-110 (unknown, Not assayed or wild type, cell growth assay) PMID:10207075; rec8-110 (unknown, Not assayed or wild type, microscopy) PMID:8536990

Phenotype: decreased duration of meiotic prophase I
A cellular process phenotype in which the duration of prophase of the first meiotic nuclear division is shorter than normal.
Identifier: FYPO:0003606
Synonyms: reduced duration of meiotic prophase I; short meiotic prophase I
Parent terms: is a abnormal meiosis
